ESCRT complex
Homo sapiens, Enrichr library Jensen COMPARTMENTS

Set type: proteins located in a subcellular compartment
Resource: http://compartments.jensenlab.org/

Genes (25):
CHMP1A, CHMP1B, CHMP2A, CHMP2B, CHMP3, CHMP4A, CHMP4B, CHMP4C, CHMP6, CHMP7, HGS, MVB12A, MVB12B, SNF8, STAM, STAM2, TSG101, UBAP1, UBAP1L, VPS25, VPS28, VPS37A, VPS37B, VPS37C, VPS37D
